Organism: Homo sapiens
Source: Harmonizome dataset Pathway Commons Protein-Protein Interactions
Set type: interacting protein
Association: protein-protein associations from low-throughput or high-throughput protein-protein interaction data
Measurement: association by data aggregation

Genes (971):
AAK1, ABCD3, ABHD10, ABL1, ABL2, ACACA, ACAD11, ACOT8, ACOX1, ACTA2, ACTB, ACTBL2, ACTL6A, ACTN4, ACVR1, ADARB1, AFDN, AGL, AGO1, AGO2, AGO3, AGRN, AHCY, AHNAK, AHSA1,
AIFM1, AIMP1, AIMP2, AKAP9, AKT1, ALB, ALDH1B1, ALDH3A2, ALG13, ALK, ALYREF, AMOT, AMPD1, AMY1A, ANAPC1, ANKRD28, ANKRD44, ANKRD52, ANP32A, ANXA1, ANXA2, AP2A1, AP2B1, AP2M1, APOB,
APOBEC3B, ARFGEF2, ARG1, ASAH1, ASPH, ATG16L1, ATG3, ATG4A, ATG4B, ATG5, ATG7, ATP1A1, ATP2A2, ATP5F1A, ATP5F1B, ATP5F1C, AURKA, AURKB, AXL, AZI2, B2M, BAG4, BCAP31, BEND5, BIRC6,
BLOC1S5, BMP2K, BUB3, C18orf32, C1QBP, CACYBP, CAD, CALCOCO2, CALML3, CALR, CALU, CAMK1D, CAMK2A, CAMK2B, CAMK2D, CAMK2G, CAMKK2, CAPRIN1, CAPZB, CARM1, CASP3, CAT, CAVIN1, CCDC138, CCNT1,
CCSER2, CCT2, CCT3, CCT4, CCT5, CCT6A, CCT7, CCT8, CDC37, CDC45, CDC5L, CDK3, CEP170B, CEP192, CEP72, CEP78, CEP85, CFL1, CHEK1, CHLSN, CHMP2A, CHTOP, CIZ1, CKAP4, CKB,
CLINT1, CLPB, CLTA, CLTC, CLTCL1, CNKSR1, CNTROB, COL8A1, COPA, COPB1, COPB2, COPE, COPS7A, CORO1C, COX11, COXFA4, CPAP, CPEB4, CPSF6, CPVL, CRLF3, CRNN, CSE1L, CSN1S1, CSNK1E,
CSNK2A1, CSNK2A2, CSTA, CSTB, CTNND1, CTPS1, CTTNBP2NL, CUL1, CUL5, CUL9, CYP2C8, DAP3, DARS1, DAZAP1, DCD, DDB1, DDOST, DDR1, DDX1, DDX17, DDX20, DDX21, DDX24, DDX3X, DDX41,
DDX5, DENND3, DGAT2L7P, DHX15, DHX8, DHX9, DIP2B, DLAT, DLD, DLST, DNAJA1, DNAJA2, DNAJA3, DNAJC10, DNAJC13, DNAJC7, DOCK1, DOCK6, DOCK7, DOCK8, DOK1, DSC1, DSG1, DSP, DST,
DYNC1H1, DYNC1I2, DYNC1LI1, DYNC1LI2, DYNLL1, ECPAS, EEA1, EEF1A1, EEF1A2, EEF1B2, EEF1D, EEF1G, EEF2, EFTUD2, EGFR, EIF3A, EIF3B, EIF3C, EIF3D, EIF3E, EIF3F, EIF3G, EIF3H, EIF3I, EIF3L,
EIF4EBP1, EIF4ENIF1, EIF4G1, EIF5A, EIF5A2, ELAVL1, EMILIN3, ENO1, ENO2, ENPP1, EPDR1, EPHA2, EPHB4, EPPK1, EPRS1, ERC1, ERCC4, ERH, ERLIN2, ERP44, EWSR1, EXOSC10, EXOSC2, EZR, F8,
FAM120A, FAM91A1, FASN, FBXL16, FBXO22, FBXW11, FBXW4, FER, FGFR1OP2, FLG, FLG2, FLII, FLNA, FLNB, FLNC, FOXK1, FOXK2, FOXO1, FOXO3, FRYL, FUBP3, FUNDC1, FUS, FYCO1, GABARAP,
GABARAPL1, GABARAPL2, GAK, GANAB, GAPDH, GART, GCN1, GDI1, GEMIN4, GEMIN5, GFAP, GFOD1, GGH, GLG1, GLMN, GLO1, GMDS, GMPS, GNL3, GOLGA2, GOLGB1, GPC4, GPI, GPRC5A, GRB2,
GRWD1, GSK3A, GSK3B, GSN, GSTP1, GTF2I, GTF3C1, GTF3C3, GYS1, H1-1, H1-2, H2AX, H2BC21, H2BC3, H4C6, HACD3, HADHA, HADHB, HDAC1, HDAC6, HEBP1, HELZ, HERC2, HLA-H, HMGB1,
HNRNPA0, HNRNPA1, HNRNPA2B1, HNRNPA3, HNRNPAB, HNRNPC, HNRNPCL1, HNRNPD, HNRNPDL, HNRNPF, HNRNPH1, HNRNPH2, HNRNPH3, HNRNPK, HNRNPL, HNRNPM, HNRNPR, HNRNPU, HNRNPUL1, HNRNPUL2, HRNR, HSD17B10, HSD17B4, HSP90AA1, HSP90AB1,
HSP90AB2P, HSP90B1, HSPA1B, HSPA1L, HSPA4, HSPA4L, HSPA5, HSPA6, HSPA7, HSPA8, HSPA9, HSPB1, HSPD1, HSPH1, HTATSF1, HUWE1, IARS1, IDS, IGF2BP1, IGF2BP2, IGF2BP3, IKBKE, IL2RG, ILF2, ILF3,
INA, IPO11, IPO7, IQCB1, IQGAP1, IQGAP2, IQSEC1, IRAK1, IRS4, ITGB4, ITPRIP, JAK1, JUP, KARS1, KCNH2, KCTD12, KEAP1, KHDRBS1, KHSRP, KIAA0753, KIF2A, KIF2C, KIF7, KIFBP, KIRREL1,
KLB, KLHL12, KPNA2, KPNB1, KRT1, KRT10, KRT13, KRT14, KRT15, KRT16, KRT17, KRT18, KRT19, KRT2, KRT24, KRT27, KRT4, KRT5, KRT6A, KRT6B, KRT7, KRT71, KRT73, KRT75, KRT76,
KRT77, KRT78, KRT8, KRT80, KRT9, KTN1, KYAT3, LAGE3, LAMB2, LARP1, LARP4B, LARS1, LATS1, LATS2, LGALS3BP, LIMA1, LIMD1, LIMK1, LIMK2, LLGL1, LMNA, LNX2, LRCH1, LRCH2, LRCH3,
LRRC47, LTV1, LUC7L2, LYZ, MAP1A, MAP1B, MAP1LC3A, MAP1LC3B, MAP1LC3B2, MAP1LC3C, MAP1S, MAP2K1, MAP2K2, MAP3K1, MAP3K11, MAP4, MAP4K2, MAP4K3, MAP4K4, MAP4K5, MAP7D1, MAPK1, MAPK14, MAPK8, MAPK9,
MARK1, MARK2, MARK3, MARK4, MARS1, MAT2A, MATR3, MBP, MCCC2, MCM3, MDH2, MDN1, MELK, MERTK, MET, MIA3, MICU1, MICU2, MIF, MLEC, MMP2, MOB1A, MOB1B, MOB2, MOB4,
MOV10, MPDZ, MRE11, MRPL38, MRPL40, MRPS11, MRPS14, MRPS22, MRPS9, MSH6, MST1R, MTAP, MTHFD1, MTHFD1L, MTREX, MVP, MYBBP1A, MYCBP2, MYH9, MYL6, MYO1B, NAP1L1, NAT10, NBR1, NCOA5,
NDUFA5, NDUFS2, NEB, NEDD4, NEFM, NEK1, NEK11, NEK9, NFKB1, NHSL3, NIP7, NIPSNAP1, NIPSNAP2, NME1, NONO, NOP2, NPM1, NQO2, NSMAF, NSUN2, NSUN4, NUAK1, NUCLEOLIN, NUDT1, NUDT21,
NUMA1, NUP210, NUP214, NUP88, NYNRIN, OAT, OFD1, OSBPL8, P3H1, PABPC1, PABPC4, PAGR1, PAICS, PARS2, PATJ, PCM1, PCMT1, PCNA, PDCD6, PDCD6IP, PDHB, PDIA4, PDIA6, PDPK1, PDXK,
PEF1, PFKP, PFN1, PHB1, PHB2, PHGDH, PHKG2, PIBF1, PIGK, PIM1, PKM, PKN1, PKN2, PKP4, PLEC, PLK1, PLOD1, PLOD3, POFUT2, POLR1A, POLR1C, PPA1, PPIA, PPL, PPP1CC,
PPP2R1A, PPP6C, PPP6R1, PPP6R2, PPP6R3, PRDX1, PRDX2, PRDX3, PRDX6, PRKAA1, PRKAA2, PRKAB1, PRKAB2, PRKACA, PRKAG1, PRKAG2, PRKAR2A, PRKCA, PRKCD, PRKCI, PRKCSH, PRKD2, PRKDC, PRMT1, PRPF19,
PRPF38B, PRPF39, PRPF4, PRPF6, PRPF8, PSMA2, PSMA4, PSMA6, PSMA7, PSMB1, PSMB4, PSMB5, PSMC1, PSMC2, PSMC3, PSMC4, PSMC5, PSMC6, PSMD1, PSMD11, PSMD12, PSMD13, PSMD2, PSMD3, PSMD4,
PTBP1, PTK2, PTK2B, PTPN14, PUF60, PUM1, PURA, QARS, RAB3GAP1, RAB3GAP2, RAB8A, RABEP1, RABGEF1, RACK1, RAD50, RAD54L2, RAE1, RALGAPA1, RALGAPB, RAN, RANBP2, RANGAP1, RARS1, RASSF1, RASSF2,
RASSF3, RASSF4, RASSF5, RASSF6, RBBP6, RBBP7, RBM12B, RBM14, RBM15, RBM15B, RBM22, RBM3, RBM39, RBMX, RBMXL2, RCBTB1, RCC2, RIPK2, RNASEH1, RNF20, RNPS1, RPL10, RPL10A, RPL11, RPL12,
RPL13, RPL13A, RPL14, RPL15, RPL17, RPL18, RPL18A, RPL19, RPL21, RPL22, RPL23, RPL23A, RPL24, RPL27, RPL27A, RPL3, RPL30, RPL31, RPL35A, RPL36A, RPL37A, RPL38, RPL4, RPL5, RPL6,
RPL7, RPL7A, RPL8, RPLP0, RPLP1, RPLP2, RPN1, RPN2, RPS10, RPS11, RPS12, RPS13, RPS14, RPS15A, RPS16, RPS17, RPS18, RPS19, RPS2, RPS20, RPS21, RPS23, RPS24, RPS25, RPS26,
RPS27, RPS28, RPS29, RPS3, RPS3A, RPS4X, RPS5, RPS6, RPS6KA1, RPS6KA3, RPS6KA4, RPS6KA6, RPS7, RPS8, RPS9, RPSA, RPTN, RRBP1, RRP1, RTCB, RUNDC3B, RUVBL1, RUVBL2, S100A13, S100A8,
S100A9, SACK1B, SACK1H, SAFB, SAFB2, SAMHD1, SARS2, SAV1, SDHA, SEC16A, SEC23A, SEC24B, SEC24C, SEC61A1, SERBP1, SERPINB12, SET, SF3A1, SF3B1, SF3B2, SF3B3, SF3B4, SFPQ, SGMS1, SGPL1,
SH3GLB2, SHMT1, SIK2, SIK3, SIKE1, SIRT1, SLC16A1, SLC25A13, SLC25A3, SLC25A5, SLC25A6, SLK, SLMAP, SLX4, SLX4IP, SMARCA4, SMARCC2, SMC2, SMC4, SNRNP200, SNRNP40, SNRPA1, SNRPB, SNRPB2, SNRPC,
SNRPD1, SNRPD2, SNRPD3, SNRPE, SNRPG, SNTB1, SNTB2, SNX5, SPR, SPRR2E, SPTAN1, SPTBN1, SQSTM1, SRP14, SRP9, SRPK1, SRPX, SRRM2, SRRT, SRSF1, SRSF10, SRSF2, SRSF3, SRSF4, SRSF7,
SRSF9, SSB, SSBP1, SSR4, STAU1, STIP1, STK10, STK3, STK33, STK38, STK38L, STRAP, STRBP, STRIP1, STRN, STRN3, STRN4, STXBP4, SUB1, SURF4, SYK, SYNCRIP, SYNE2, TAB1, TAF15,
TANK, TAOK1, TARDBP, TBC1D2B, TBK1, TBKBP1, TCEAL2, TCP1, TECR, TFG, TGM3, THAP12, THOC2, THOC6, TIA1, TIAL1, TIMM50, TMA16, TMED10, TMED2, TMED9, TMEM109, TMEM160, TMLHE, TMX1,
TNIK, TNK1, TNK2, TNNI3, TNPO1, TNRC6A, TNRC6B, TP53, TP53BP1, TPR, TRA2A, TRAF2, TRAP1, TRIM21, TRIM28, TRIM41, TRMT61B, TSPYL1, TTN, TUBA1B, TUBA1C, TUBA3C, TUBA4A, TUBB, TUBB1,
TUBB2A, TUBB3, TUBB4B, TUBB6, TUBGCP2, TUFM, TWNK, TXN, TYK2, U2AF2, UBA52, UBC, UBE2L3, ULK3, UNK, UPF1, UTRN, VAPA, VAPB, VARS1, VCP, VIM, WDR48, XPNPEP3, XPO1,
XPO6, XRCC5, XRCC6, XRN2, YAE1, YBEY, YBX1, YBX3, YES1, YLPM1, YME1L1, YWHAB, YWHAE, YWHAG, YWHAH, YWHAQ, YWHAZ, ZCCHC8, ZNF207, ZNF326, ZNF638

Gene set: STK4
serine/threonine kinase 4. The protein encoded by this gene is a cytoplasmic kinase that is structurally similar to the yeast Ste20p kinase, which acts upstream of the stress-induced mitogen-activated protein kinase cascade. The encoded protein can phosphorylate myelin basic protein and undergoes autophosphorylation. A caspase-cleaved fragment of the encoded protein has been shown to be capable of phosphorylating histone H2B. The particular phosphorylation catalyzed by this protein has been correlated with apoptosis, and it's possible that this protein induces the chromatin condensation observed in this process. [provided by RefSeq, Jul 2008] (NCBI Entrez Gene Database, 6789)
Link: http://www.ncbi.nlm.nih.gov/gene/6789
